# trans, trans-farnesyl diphosphate biosynthetic process

Organism: Rattus norvegicus
Source: Gene Ontology annotations
Aspect: biological process
Evidence codes: IBA biological aspect of ancestor; IDA direct assay; IEA electronic annotation

The chemical reactions and pathways resulting in the formation of 2-trans,6-trans-farnesyl diphosphate from prenyl diphosphate.

Genes annotated directly (2):
- Fdps (farnesyl diphosphate synthase): involved in, IDA PMID:8188698; IBA; IEA
- Ggps1 (geranylgeranyl diphosphate synthase 1): involved in, IEA

Identifier: GO:0045337
Synonyms: farnesyl diphosphate anabolism; farnesyl diphosphate biosynthesis; farnesyl diphosphate formation; farnesyl diphosphate synthesis
Parent terms: is a phospholipid biosynthetic process; is a terpenoid biosynthetic process; is a farnesyl diphosphate metabolic process; is a dimethylallyl diphosphate metabolic process
